GO term: nucleotide catabolic process
Species: Drosophila melanogaster
Database: Gene Ontology annotations
Description: The chemical reactions and pathways resulting in the breakdown of nucleotides, any nucleoside that is esterified with (ortho)phosphate or an oligophosphate at any hydroxyl group on the glycose moiety; may be mono-, di- or triphosphate; this definition includes cyclic-nucleotides (nucleoside cyclic phosphates).
Identifier: GO:0009166
Synonyms: nucleotide breakdown; nucleotide catabolism; nucleotide degradation
Parent terms: is a nucleotide metabolic process; is a nucleoside phosphate catabolic process
Child terms with annotated genes: purine nucleotide catabolic process (40); pyrimidine nucleotide catabolic process (2); deoxyribonucleoside triphosphate catabolic process (3); cyclic nucleotide catabolic process (3); ribonucleotide catabolic process (39); diadenosine polyphosphate catabolic process (1); pyridine nucleotide catabolic process (29)
Aspect: biological process
Evidence codes: IEA electronic annotation

Genes annotated directly: involved in, IEA (8):
- CG11883 (uncharacterized protein)
- CG6330 (uncharacterized protein)
- NT5E-2 (Ecto-5'-nucleotidase 2)
- CG3788 (uncharacterized protein)
- veil (veil)
- CG42249 (uncharacterized protein)
- CG17224 (uncharacterized protein)
- CG30103 (uncharacterized protein)

Further genes annotated to more specific terms (40):
Pgi, HINT1, Pgm1, dnc, Hex-t2, fal, Eno, Tpi, CG9010, Pde8, Hex-A, CG9961, Gapdh2, CG6650, Pgk, dUTPase, CG7069, Pglym78, Pglym87, Aps, Ldh, Gapdh1, CG7059, Ald1, Sarm,
Ald2, Pfk, CG8891, CG11249, Nt5b, CG13334, CG2964, CG7362, NTPase, Mesh1, PyK, Gpdh1, Hex-C, Pde9, CG12229
